Organism: Homo sapiens
Source: Gene Ontology annotations
Aspect: molecular function
Evidence codes: EXP inferred from experiment; IBA biological aspect of ancestor; IDA direct assay; IEA electronic annotation

Genes annotated directly (5):
- PFKFB1 (6-phosphofructo-2-kinase/fructose-2,6-biphosphatase 1): enables, IDA PMID:2837207; IEA; IBA
- PFKFB3 (6-phosphofructo-2-kinase/fructose-2,6-biphosphatase 3): enables, IEA; IBA
- PFKFB4 (6-phosphofructo-2-kinase/fructose-2,6-biphosphatase 4): enables, IEA; IBA
- TIGAR (TP53 induced glycolysis regulatory phosphatase): enables, EXP PMID:16839880; IDA PMID:19015259; IEA; IBA
- PFKFB2 (6-phosphofructo-2-kinase/fructose-2,6-biphosphatase 2): enables, EXP PMID:11069105; IEA; IBA

Complexes and other annotated entities (3):
- 6-phosphofructo-2-kinase/fructose-2,6-biphosphatase 3 complex: enables, IDA PMID:1749976
- 6-phosphofructo-2-kinase/fructose-2,6-biphosphatase 1 complex: enables, IDA PMID:12379646
- 6-phosphofructo-2-kinase/fructose-2,6-biphosphatase 2 complex: enables, IDA PMID:27802586

GO term: fructose-2,6-bisphosphate 2-phosphatase activity
Catalysis of the reaction: D-fructose 2,6-bisphosphate + H2O = D-fructose-6-phosphate + phosphate.
Identifier: GO:0004331
Parent terms: is a sugar-phosphatase activity
